Organism: Sus scrofa
Source: Gene Ontology annotations
Aspect: molecular function
Evidence codes: IBA biological aspect of ancestor; IEA electronic annotation; ISS sequence or structural similarity

Genes annotated directly (1):
- PNLIPRP2 (pancreatic lipase related protein 2): enables, IEA; ISS; IBA

GO term: galactolipase activity
Catalysis of the reaction: a 1,2-diacyl-3-O-(beta-D-galactosyl)-sn-glycerol + 2 H2O = 3-beta-D-galactosyl-sn-glycerol + 2 a fatty acid + 2 H+.
Identifier: GO:0047714
Parent terms: is a lipase activity; is a carboxylic ester hydrolase activity
